Organism: Homo sapiens
Source: ChEA3 tissue library, breast
Content: genes co-expressed with the factor in samples of this tissue

Co-expressed genes (300):
WHAMMP2, TRAPPC3L, WHAMMP3, TMC3, MPL, CABP5, KCNE3, CPNE5, ARMC3, RGS6, PLEKHA8P1, NEXN, TAL1, GNB5, TMEM91, ENKUR, PPBPP2, SBSPON, ZNF542P, TRIM58, MYCT1, ANKDD1B, GFI1B, HACD4, RP11-1180F24.1,
MEIS1, TM6SF1, PARVB, P2RY12, OR2B6, CD226, BEND2, RP11-142C4.5, SUCNR1, TBXAS1, DAPP1, HEMGN, ICAM2, GRAP2, PTP4A2P2, CXCR2P1, RP11-578F21.9, GLYATL1P1, CCDC175, RRM2P3, ANKRD55, MARCHF2, PKHD1L1, GGTA1P, PF4,
ACRBP, PIP4P2, SLC9A9, SLFN14, GUCY1B1, ABO, GCSAML, C12orf76, ALOX12, MORC1, PXT1, AL078584.1, LY6G6F, GNAZ, CFAP161, AC006116.27, MPIG6B, EFHC2, SH3BGRL2, GP6, GLYATL1P2, SPX, AC007906.1, GP1BA, CAVIN2,
MPP1, TLK1, CLEC1B, VN1R110P, STMP1, RABGAP1L, NIPSNAP3B, TRIM40, LIMS1, PCYT1B, MAP3K7CL, CMTM5, SNCA, PTCRA, MTRNR2L7, GNG11, SELP, P2RX1, ARHGAP6, CARD16, NFE2, RGS18, ZMYND12, HBQ1, TNFSF4,
FAXDC2, BIN2, SCGB1C1, GNG8, NCBP2L, NRGN, GATA1, TLR5, GP5, TRBV28, GP9, MBNL1, MMRN1, NAT8B, TREML1, TPST2, ACCSL, DNAH12, TMEM140, RP3-370M22.8, MLH3, FAM81B, CMTM2, OR2B2, ZNF438,
PPP1R2P1, PTGS1, LIPC, TRPC2, F13A1, CA2, NT5M, RP11-142C4.4, DNM3, XK, LY6G6D, GSTA6P, HTR2A, AMN1, TRBV7-5, SMPD4P1, RP11-798K23.5, PPBP, PRR29, MFSD2B, GMPR, NPPA, SNAP23, DDX11L2, SMIM5,
ITGB3, DAB2, RAB37, P2RY1, DOK2, FLI1, LGALSL, RGS10, XXBAC-BPG32J3.20, KIF28P, ZNF271P, BANK1, TUBB1, DDX11L9, RNF212B, MAPRE2, FRMD3, NIFKP3, NT5C3A, BET1, SPANXN4, LIMS3, DAMA-236L13.19, DRC7, MCEMP1,
SCGB1C2, PF4V1, MED12L, ASS1P1, SCFD2, PGBD4P1, AIG1, LSMEM1, PRKCB, FCER1G, LYPLAL1, CCT6A3P, RPL23AP49, ADGRE1, NT5C3AP1, PADI4, TRBV5-4, EGF, AQP10, AC093616.4, VSIG2, AVPR1A, RUFY1, LAMP5, PIP4K2A,
LOC100421166, CCT6A2P, OST4, H2BC16P, FERMT3, DDX11L10, ATL1, BTK, NPL, MAX, GAB3, AP000705.8, RP11-578C11.2, SPTB, PLA2G12A, AGBL5, STON2, LEPROT, RSU1, CNST, KLRA1P, BMP6, SNRPN, CLEC12A, ELOVL7,
LPAR5, RAB33A, N4BP2L1, E2F6P4, ARHGAP18, B2M, C11orf21, EFCAB13, SDCCAG8, MTHFD2L, RP5-1055C14.6, QTMAN, GPR55, TRIM10, SMOX, HGD, MFAP3L, AKAP19, DMTN, FKBP1B, TMSB4Y, ARL15, TTC33, H2AC6, DUSP22,
PTPN18, FAM30B, ZGLP1, PKD1L3, TSPAN33, PLEK, MYOM1, LOXHD1, RSPH14, LANCL3, GAS2, TSPAN2, FO538757.2, SCLT1, RARRES2P4, AC006116.22, DYNLT5, SKAP2, MFNG, OR2W3, CEP162, NLRC4, MTFR1L, TZMP1, METTL22,
CDH20, JAM3, RP11-550F7.1, CTD-3092A11.3, DRC8, OR7E109P, CR1L, H1-6, CCL5, RP11-203M5.6, LY6G6E, RAP1B, PDZK1IP1, SNN, RHD, RARRES2P1, SMIM3, LST1, CETP, PSTPIP2, SEC14L5, RP11-632K20.2, TMEM40, RPL37AP1, CAMTA1

Transcription factor: ZNF385D (zinc finger protein 385D)
